Organism: Xenopus laevis
Source: Alliance of Genome Resources disease annotations
Evidence codes: IEA electronic annotation

Associated genes (2):
- cdh11.L (cadherin 11 L homeolog): implicated via orthology, IEA based on CDH11 (Hsa)
- cdh11.S (cadherin 11 S homeolog): implicated via orthology, IEA based on CDH11 (Hsa)

Disease: Teebi hypertelorism syndrome 2
A Teebi hypertelorism syndrome that has material basis in mutation in heterozygous mutation in the CDH11 gene on chromosome 16q21.
Identifier: DOID:0081074
Synonyms: TBHS2
Parent terms: is a Teebi hypertelorism syndrome
